# muscle cell of abdominal 2 dorsal acute muscle 2

Organism: Drosophila melanogaster
Source: FlyBase phenotype annotations (phenotypic class, or the anatomical structure affected)

Any muscle cell (FBbt:00005074) that is part of some abdominal 2 dorsal acute muscle 2 (FBbt:00058505).

Genes whose perturbation gives this phenotype (1):
- numb (numb): numb<unspecified> PMID:9739121

Identifier: FBbt:00000686
Synonyms: A2 DA2 cell
Parent terms: is a muscle cell of A1-7 dorsal acute muscle 2; is a abdominal 2 dorsal acute muscle cell; part of abdominal 2 dorsal acute muscle 2
